Organism: Homo sapiens
Source: Orphanet rare diseases and associated genes

Associated genes (1):
- IL2RA (interleukin 2 receptor subunit alpha): disease-causing germline mutation(s), PMID:9096364

Disease: Immunodeficiency due to CD25 deficiency
A rare genetic primary immunodeficiency due to a defect in adaptive immunity characterized by severe immunodeficiency, presenting with profound susceptibility to viral, fungal and bacterial infections due to impaired CD25-mediated T-regulatory cell function, in association with severe autoimmune disease, such as alopecia universalis, erythrodermia, and autoimmune thyroiditis and enteropathy.
Identifier: ORPHA:169100
Parent terms: is a Syndromic autoimmune enteropathy; is a Rare immune disease with inflammatory bowel disease; is a Immunodeficiency syndrome with autoimmunity
